# hsa-miR-3182

Organism: Homo sapiens
Source: Harmonizome dataset TargetScan Predicted Nonconserved microRNA Targets
Set type: microRNA
Association: target gene-microRNA associations predicted using nonconserved miRNA seed sequences
Measurement: association by computational motif search

Genes (563):
CDK2AP1, TSLP, SLC9B1, P2RY12, SGTB, ANKRD28, GABPB2, RNF103, ZNF761, LRP8, PPM1M, ARPC3, ADGRE5, GMCL1, NYAP1, PSMC6, KDELR1, MYOCD, KLHL2, RNLS, TMEM181, SUCO, EEF1E1, DCHS2, IGFBP7,
GNA14, OR51D1, ATMIN, GHITM, DNAH12, MAS1, LRRC34, TPM3, LOC401052, MTAP, VPS50, INTS8, ABITRAM, ZNF750, ZNF682, ZNF397, ZW10, CELF6, EGLN1, ABHD17C, ASPHD2, ZNF677, PRDM4, ADCY7, FBP2,
EPDR1, BCAS1, WDR3, MINAR1, GPR158, IFI44, STARD7, TFEC, ZNF451, SBF2, RNF41, MARCHF8, SLC20A1, ETFBKMT, AIF1, ZFP42, SNRNP27, LDB2, IARS1, ADIPOR1, C9orf40, NLGN4Y, TCP11L2, AKAP7, MMD,
UFM1, INSR, GJA1, FAM32A, MGAM, CSMD3, SLC47A2, ZNF418, ZNF213, GP1BA, DYNC1LI1, PRKN, TMEM168, C11ORF48, LBR, FABP2, EML5, GPR19, TBC1D8B, RALGPS2, E2F6, ZRANB3, COL8A2, COL6A6, ZNF695,
CLEC9A, DDX55, CCL16, DHFR, PASK, NPVF, RAI14, ENTHD1, SRXN1, HLA-DPA1, GRM6, RAB14, RAVER2, SGSH, JADE1, CSNK1A1, PATE1, CRTC3, PTBP3, OTOR, TMPRSS11D, ZNF208, C8orf44-SGK3, ACAD10, JMJD6,
ZNF765, SGK3, XYLT2, CXCL2, SNX9, CYP2A13, LCORL, KLF17, GPRIN1, PSTK, CARD8, SLC44A1, JKAMP, FCGR1A, CYRIB, CAP2, DDX4, ZNF543, C15orf40, TEX19, NUPR1, MTMR10, MMAA, ANKS1B, SERF2,
ERVV-2, ALKBH6, RNF180, PYROXD1, UBE2E1, COMMD4, DAAM1, GPR179, RBL2, KLHL14, TRIM11, PIEZO2, FAN1, SCN8A, SH3GL1, PSMB11, MRO, DAPP1, AIPL1, CALD1, TRIQK, TIPE2, OSER1, CELF5, NCOA3,
MRPS14, SLC5A12, VWC2, SMIM10, MIER1, AURKA, THTPA, ZBTB16, POLR2C, LINC02909, DZIP1L, NPPA, MYH3, DIP2B, FBXW2, BTNL3, POTEA, MGA, GORAB, CXCL1, CHN1, SEM1, PRKACB, LGALS8, UGT3A1,
P4HA1, SUPT20H, NOAZFP, TCEAL7, NR4A3, MRRF, EXOC5, KIAA0408, RAB12, CIMAP1C, STEAP3, SNX13, CXCL17, AHCTF1, FNDC3B, NEUROD4, UBLCP1, AVPR1A, ZNF302, FANCC, TRIM44, ABHD5, RFC5, AGTR2, POU1F1,
ABCC3, ABHD8, TBCEL, METTL25, SLC16A9, PTER, SEC23IP, HCFC1R1, SEMA5A, GLI2, CYP7B1, ACAT1, ELAC1, DUSP15, DRG2, ERVV-1, ADRB1, LILRB4, ABCA1, EPHB2, KCNJ5-AS1, CCNA2, TMPRSS5, PDGFC, C1orf198,
IL6ST, DPP4, TNIP1, INSYN2B, SYNJ2BP, PTCHD4, IL2RG, RAG1, MRTFB, AFF2, RBIS, RNF222, CHAF1B, LMOD3, PIGK, TMEM25, C17orf78, TOE1, RP2, DNM3, FUT9, TVP23C, PMM1, ARHGEF33, GDA,
CEP250, WDFY4, CDHR1, NIPAL1, KHDRBS1, ZNF649, FAM111A, ANKRD54, ZNF665, EXD2, MAGOHB, SLC25A21, TRPA1, KIF5B, MDM4, SRSF11, ARMC6, ANKRD50, PFDN4, TMEM203, PIAS2, SPARCL1, A2M, ITGBL1, LYSMD1,
GM2A, SCN1B, BCL11A, PANX1, CREBZF, CENPU, ZNF160, FSAF1, UGP2, UBASH3B, HNRNPU, ERAP1, CD2AP, UNC13C, TIMELESS, LYZ, APOBEC3H, ARHGEF4, PCDH15, PLEKHH2, METTL18, DLL4, DENND4C, ICAM1, RCSD1,
NPR3, MEFV, ELOVL2, FBXW11, PRKCA, C2orf72, GPRASP3, TOR1AIP2, LRRC75B, GNAI1, GON7, ITPRID1, ELOVL1, ZNF468, LYRM9, IVNS1ABP, NEU3, SPRTN, RBBP8, UBR5, TANK, MAMLD1, SH2D3C, CYBB, SMIM19,
GTPBP8, SLC35F6, NCOA4, SERPINC1, ZNF813, F2R, WDR48, TNFRSF8, DDX10, UBQLN2, WDFY3, ZNF331, RAB27A, RHBDL3, STAG1, FRMD6, ADHFE1, KLHL22, WDR86, KIF11, INSYN2A, SOST, PTPN9, TK2, MAL2,
RARB, OCRL, MTCP1, PTP4A1, PAK2, MXRA7, COL9A1, PDCD5, CLVS1, TBC1D1, DYM, GXYLT1, CSN2, DCUN1D2, YY2, FERRY3, ARSB, OPA1, GSTM3, TPM1, ZFP36L2, SCARB2, TCOF1, B3GALNT2, PDHX,
ZNF285, PPP1R21, CCNE1, NCKAP5, BCLAF1, FHIP2A, EML2, RELCH, PDGFRL, MAZ, TBL1X, CCHCR1, TREML4, EML1, FAM133A, RAB8B, PRDM5, ZNF585B, ZDHHC20, C6orf141, OTULINL, CNOT2, CDH23, ZNF223, SLC52A1,
SIM1, SLC49A4, MAP4K5, TXNDC15, SMG7, SKIL, SDHD, ZNF800, PRUNE2, MSH3, ASPH, CCP110, UTP23, RHOBTB3, AGA, SLC41A1, COL18A1, ERCC4, GOLGA6B, CTLA4, ZNF704, ITGAD, STRC, GTF2E1, NRK,
PALMD, ARAP2, PRTG, GOLGA6A, ZNF555, CFAP65, CEP44, FCRL4, CCNF, WDR91, ARK2N, PFN4, WDR89, AKR7L, KCTD1, CDCP1, USP9X, CEACAM6, SRP19, UTRN, KALRN, TAF9B, IGF2BP2, KPNA4, B3GNT7,
RNF11, ZNF470, CHL1, PEX3, NDC1, PAX9, TMEM128, ZNF91, UCP3, PLOD1, FADS1, CYP4F3, AP1S2, ARMC8, EOGT, FIBIN, FSD1L, SOS1, ZNF277, TCERG1, RNF170, DCP2, SCN1A, RNF122, CCDC13,
MTOR, SPR, KBTBD6, PLAGL1, SDR9C7, GTF2A2, DPF3, MED13L, SCPEP1, TBX19, ANKRD27, ZNF10, CCDC3, DUSP28, SH2D4A, JDP2, C1QTNF3, TMC7, HTR7, EPHB1, BRCA2, FCF1, RUNX1T1, DLAT, PHC2,
LAMC1, LIMA1, SMU1, BRAP, LGALSL, ABCE1, BTG1, TGFBR1, DENND5A, ARHGAP24, LONRF3, CADM2, IL2RA, ZFP36L1, TAX1BP1, CCDC102B, HEXA, HSPA12B, RABL6, CELA2B, CKAP4, CALCA, ESRP1, IAPP, LAYN,
IRAG1, PEAK1, ZXDA, LOXL4, HEATR1, SLC2A3, PHF20, USP28, CRNKL1, CLHC1, EIF3G, NBPF11, CELA2A

Link: http://www.targetscan.org/cgi-bin/targetscan/vert_70/targetscan.cgi?mirg=hsa-miR-3182
